Structure: prosomere
Species: Mus musculus
Database: Alliance of Genome Resources curated wild-type expression
Identifier: EMAPA:36675
Parent terms: is a neuromere; part of diencephalon
Child terms with annotated genes: prosomere 1 (25); prosomere 2 (40); prosomere 3 (19)
Aspect: anatomical structure

Genes expressed here (1):
- Myf5 (myogenic factor 5): (TS19, RNA in situ) PMID:19100730

Further genes annotated to more specific terms (53):
- Aff3 (AF4/FMR2 family, member 3)
- Barhl1 (BarH like homeobox 1)
- Bmp6 (bone morphogenetic protein 6)
- Ca10 (carbonic anhydrase 10)
- Dcc (DCC netrin 1 receptor)
- Dlx2 (distal-less homeobox 2)
- Dmrt3 (doublesex and mab-3 related transcription factor 3)
- Dmrta1 (doublesex and mab-3 related transcription factor like family A1)
- Dmrta2 (doublesex and mab-3 related transcription factor like family A2)
- Dmrtb1 (DMRT-like family B with proline-rich C-terminal, 1)
- Ebf2 (early B cell factor 2)
- En1 (engrailed 1)
- Enc1 (ectodermal-neural cortex 1)
- Epha4 (Eph receptor A4)
- Epha7 (Eph receptor A7)
- Ezr (ezrin)
- Foxd1 (forkhead box D1)
- Foxd2 (forkhead box D2)
- Gabra2 (gamma-aminobutyric acid type A receptor subunit alpha 2)
- Gad1 (glutamate decarboxylase 1)
- Gap43 (growth associated protein 43)
- Gbx2 (gastrulation brain homeobox 2)
- Gdf11 (growth differentiation factor 11)
- Hes5 (hes family bHLH transcription factor 5)
- Hoxa2 (homeobox A2)
- Hoxd1 (homeobox D1)
- Id3 (inhibitor of DNA binding 3)
- Id4 (inhibitor of DNA binding 4)
- Lhx1 (LIM homeobox protein 1)
- Lhx2 (LIM homeobox protein 2)
- Mest (mesoderm specific transcript)
- Msx1 (msh homeobox 1)
- Msx2 (msh homeobox 2)
- Neurod1 (neurogenic differentiation 1)
- Neurog2 (neurogenin 2)
- Npas3 (neuronal PAS domain protein 3)
- Nrg3 (neuregulin 3)
- Ntm (neurotrimin)
- Ntng1 (netrin G1)
- Pax3 (paired box 3)
- Pax6 (paired box 6)
- Pax7 (paired box 7)
- Prom1 (prominin 1)
- Ptch1 (patched 1)
- Rgs4 (regulator of G-protein signaling 4)
- Shox2 (SHOX homeobox 2)
- Syt1 (synaptotagmin I)
- Tcf12 (transcription factor 12)
- Tcf3 (transcription factor 3)
- Tubb3 (tubulin, beta 3 class III)
- Wnt1 (WNT family member 1)
- Wnt7b (WNT family member 7B)
- Zfp36l1 (zinc finger protein 36, C3H type-like 1)
